# Brip1 (BRCA1 interacting protein C-terminal helicase 1)

Organism: Mus musculus
Source: TFLink, small-scale evidence

Targets (5):
- Trp53 (transformation related protein 53): inferred by curator [TRRUST]; PMID 29087512, 22348305
- Hmox1 (heme oxygenase 1): inferred by curator [TRRUST]; PMID 17257585, 19282658, 19119918, 25463280, 12356737, 16487038 and 9 more
- Hbb-b2 (hemoglobin, beta adult minor chain): inferred by curator [TRRUST]; PMID 14660636, 15809329, 29087512
- Mmp1a (matrix metallopeptidase 1a (interstitial collagenase)): inferred by curator [TRRUST]; PMID 21873975, 29087512
- Hbb-bh1 (hemoglobin Z, beta-like embryonic chain): inferred by curator [TRRUST]; PMID 14660636, 15809329, 29087512
